# chemical compound accumulation: increased (D-ribulose 5-phosphate)

Organism: Saccharomyces cerevisiae S288C
Source: Saccharomyces Genome Database phenotype annotations

Genes whose perturbation gives this phenotype (1):
- ERG6 (sterol 24-C-methyltransferase): null, classical genetics, catechol (1.6mg/ml), 5.35-fold increase in the levels of D-ribulose-5-phosphate in the null mutant treated with catechol  PMID:38450166

Parent terms: is a chemical compound accumulation: increased
